# ethanolaminephosphotransferase activity

Organism: Homo sapiens
Source: Gene Ontology annotations
Aspect: molecular function
Evidence codes: IBA biological aspect of ancestor; IDA direct assay; IEA electronic annotation; IMP mutant phenotype; ISS sequence or structural similarity; TAS traceable author statement

Catalysis of the reaction: CDP-ethanolamine + 1,2-diacylglycerol = CMP + a phosphatidylethanolamine.

Genes annotated directly (2):
- SELENOI (selenoprotein I): enables, IDA PMID:17132865; IMP PMID:28052917; IMP PMID:29500230; IEA; 2 more
- CEPT1 (choline/ethanolamine phosphotransferase 1): enables, IDA PMID:10191259; TAS PMID:10191259; IEA; IBA

Identifier: GO:0004307
Parent terms: is a CDP-alcohol phosphatidyltransferase activity
